# nucleotide transmembrane transporter activity

Organism: Xenopus tropicalis
Source: Gene Ontology annotations
Aspect: molecular function
Evidence codes: IEA electronic annotation

Enables the transfer of a nucleotide, any compound consisting of a nucleoside that is esterified with (ortho)phosphate, from one side of a membrane to the other.

Genes annotated directly (1):
- slc25a32 (solute carrier family 25 (mitochondrial folate carrier), member 32): enables, IEA

Further genes annotated to more specific terms (14):
slc25a24, slc17a9, slc25a42, slc25a17, slc25a36, slc25a5, slc25a16, slc25a53, slc25a19, slc25a23, slc25a25, slc25a4, slc35b2, slc25a43

Identifier: GO:0015215
Parent terms: is a organophosphate ester transmembrane transporter activity; is a nucleobase-containing compound transmembrane transporter activity
Child terms with annotated genes: purine nucleotide transmembrane transporter activity (13); pyrimidine nucleotide transmembrane transporter activity (1); FAD transmembrane transporter activity (2); FMN transmembrane transporter activity (1)
